Organism: Mus musculus
Source: miEAA, miRBase Seed family mature

microRNAs (5):
mmu-miR-6935-5p, mmu-miR-7008-5p, mmu-miR-705, mmu-miR-6922-5p, mmu-miR-6993-5p

microRNA set: GUGGGAG
